Organism: Homo sapiens
Source: ChEA3 tissue library, muscle
Content: genes co-expressed with the factor in samples of this tissue

Co-expressed genes (300):
SH2B2 PWWP2B ZNF865 FZD9 TBX1 MAP2K7 USF2 DVL1 ZNF524 MACROD1 FBRSL1 SLC2A4RG PRSS56 ZNF579 ATP5F1D GTPBP6 FXYD1 TESK1 JSRP1 ZNF358 CACNG6 COX6A2 C19orf47 ZNF787 GRK2
MAP3K10 CPTP FAM50B MAF1 CARM1 ZNF784 STK25 KLF14 CCDC97 PROB1 HSF1 SCN1B LBX1 GAMT HSPB2-C11orf52 ARX PPP1R1A TLE5 CERS1 FOXO4 DBNDD1 LSM14B CTDNEP1 SOX18 HEXD
TCF15 ORAI1 ALKBH7 CACNB1 SRPK3 TLE2 FAM89B VGLL2 RGMA CUEDC1 HOXC9 ACHE UBQLN4 MIB2 FTH1P19 PLPP7 PTP4A3 ATG4D SGCA BAG1 UBALD2 MRPS24 CDK11B CACNG1 HSPA12B
DECR2 CBFA2T3 ENDOG TPM2 KBTBD13 STARD10 LRRC14B MYPOP DUSP26 PEX5 PITX3 PACS2 DHPS ZNF853 BCL7B EEF1A2 SSU72 ASB10 FBXW5 FASTK FITM1 TEAD4 NPEPL1 ZNF511 BIN1
MOB2 ZNRF1 TMEM52 NUDT8 FBXW4 PRKACA IMPA2 COBL PNMT PGP MYADML2 MAP6D1 LSM10 REPIN1 TAL2 RTN2 REXO4 BORCS6 SMDT1 DYNLL2 LIN7B MESP1 CNKSR1 MAMSTR MAP2K2
SGTA NOL3 EEFSEC TNNC2 QDPR KEAP1 ARAF DEXI MRPL38 RILP RSAD1 STBD1 UBAC1 TRIM50 DBNDD2 RNF10 MEF2D NEURL1 GDF1 DMTN NRL TBC1D17 RP11-599B13.6 IFRD2 CIMAP1D
RAMP1 AURKAIP1 EN1 PPP2R3B RP11-64B16.2 CHCHD10 DEDD DNAJB6 EIF2B5 LRRC20 MRPL34 PLAAT1 RNF220 EMC6 PAM16 TCEA3 ILRUN ASB12 HSPB2 DYRK1B KCNJ12 SHISA4 ESRRA NKAIN1 SPSB3
TUBA4A ST3GAL3 HADH FRS3 FUZ PACSIN3 AVPR2 DUSP29 S100A1 HRAS PPP1R16A MTLN RAB40B TMEM11 PMVK VPS4A EXOC3 EIF3G ZNF672 THAP11 PPP1R3F THRA CAV3 STK11 CRYAB
D2HGDH CHMP6 SDR39U1 LMO1 NGRN DUSP13B NLRX1 PCBP4 UCKL1 MYLK2 TMEM143 TUBA8 UBXN1 PCIF1 ZC3HC1 SYPL2 CLPP THAP7 SEMA6C RASD2 SPATA2 PDAP1 TSPAN7 DENND4B EHBP1L1
KANK3 PIP4K2B RPUSD4 SIRT2 MCRIP2 BTBD6 ANKRD9 TCAP FHOD1 TMEM201 CMBL POLR3GL ECHS1 THAP4 PPM1J POLR2J MYL11 ACADS DGAT1 TMEM233 NT5M KCNA7 TIMM44 PPP1R27 ECI1
REX1BD SMTNL2 SIVA1 NDUFS8 HDAC11 NDUFB10 ANKRD23 TNNT3 MDH2 LTAP1 USP2 RXRA SEMA4D CLTB CRAT IRF2BP1 RASA4B C11orf71 GPIHBP1 ADSS1 POPDC3 TMEM38A CAMK2B HOXC10 GPT
HIRIP3 TNNI2 C6orf136 SNRNP25 NECAB3 KLHDC3 NR1H2 MAPK12 PGAM2 PERM1 MLLT6 FIZ1 CLUH STAC3 CFAP46 TAF6L ECSIT CBX7 PTGES2 AHDC1 SP2 UCK1 CIMIP2B ENSA DUS1L

Transcription factor: SCX (scleraxis bHLH transcription factor)
